integrator complex
Xenopus tropicalis, Gene Ontology annotations

A protein complex that stably associates with the C-terminus of RNA polymerase II and mediates 3'-end processing of small nuclear RNAs generated by RNA polymerase II.

Identifier: GO:0032039
Parent terms: is a nuclear protein-containing complex
Aspect: cellular component
Evidence codes: IBA biological aspect of ancestor; IEA electronic annotation

Genes annotated directly (2):
- ints14 (integrator complex subunit 14): part of, IEA
- ints1 (integrator complex subunit 1): part of, IEA

Genes annotated directly: part of, IEA; IBA (8):
- ints9 (integrator complex subunit 9)
- ints10 (integrator complex subunit 10)
- ints6l (integrator complex subunit 6 like)
- ints12 (integrator complex subunit 12)
- ints7 (integrator complex subunit 7)
- ints2 (integrator complex subunit 2)
- ints6 (integrator complex subunit 6)
- ints5 (integrator complex subunit 5)

Genes annotated directly: part of, IBA (5):
- ints8 (integrator complex subunit 8)
- gcnt4 (glucosaminyl (N-acetyl) transferase 4)
- ints15 (integrator complex subunit 15)
- ints4 (integrator complex subunit 4)
- ints13 (integrator complex subunit 13)
